positive regulation of hormone secretion
Canis lupus familiaris, Gene Ontology annotations

Any process that activates or increases the frequency, rate or extent of the regulated release of a hormone from a cell.

Identifier: GO:0046887
Synonyms: up regulation of hormone secretion; up-regulation of hormone secretion; upregulation of hormone secretion
Parent terms: is a positive regulation of cell communication; is a positive regulation of signaling; is a regulation of hormone secretion; is a positive regulation of secretion by cell
Regulates: positively regulates hormone secretion
Child terms with annotated genes: positive regulation of gonadotropin secretion (2); positive regulation of adiponectin secretion (1); positive regulation of peptide hormone secretion (36); positive regulation of histamine secretion by mast cell (2); positive regulation of steroid hormone secretion (5)
Aspect: biological process
Evidence codes: IBA biological aspect of ancestor; IEA electronic annotation

Genes annotated directly (4):
- EDN1 (endothelin 1): involved in, IEA
- KISS1R (KISS1 receptor): involved in, IBA
- NMB (neuromedin B): involved in, IBA; IEA
- SOX11 (SRY-box transcription factor 11): involved in, IEA

Further genes annotated to more specific terms (44):
ADCY8 BLK C1QTNF3 C2CD2L CAPN10 CRH CRHR1 CYP19A1 DOC2B FFAR1 FFAR4 FGB FGG GCG GCK GHRL GNAQ GPER1 GRP INHBB IRS2 ISL1 LOC106559928 LRRC8A MCU
MLXIPL NKX3-1 NLGN2 NNAT NR1H4 PLA2G3 RFX6 SCT SLC2A2 SNX4 SOX4 STX4 TCF7L2 TFR2 TM7SF3 TRH TRPM5 UCN UCN3
